Organism: Danio rerio
Source: Gene Ontology annotations
Aspect: biological process
Evidence codes: IDA direct assay

Genes annotated directly (2):
- slc26a4 (solute carrier family 26 member 4): acts upstream of or within, IDA PMID:19641131
- slc26a6.1 (solute carrier family 26 member 6, tandem duplicate 1): acts upstream of or within, IDA PMID:19641131

Further genes annotated to more specific terms (2):
- calca (calcitonin related polypeptide alpha)
- slc12a10.2 (solute carrier family 12 member 10, tandem duplicate 2)

GO term: monoatomic anion homeostasis
Any process involved in the maintenance of an internal steady state of monoatomic anions within an organism or cell. Monatomic anions (also called simple anions) are anions consisting of exactly one atom.
Identifier: GO:0055081
Parent terms: is a monoatomic ion homeostasis
Child terms with annotated genes: chloride ion homeostasis (2)
